GO0060058 positive regulation of apoptotic process involved in mammary gland involution
Mus musculus, miEAA, miRWalk GO mature

microRNAs (5):
mmu-miR-124-3p mmu-miR-298-5p mmu-miR-31-5p mmu-miR-7b-5p mmu-miR-9-5p
